microRNA set: chrUScaf2048 70414 70635
Species: Sus scrofa
Database: miEAA, miRBase Cluster precursor

microRNAs (2):
ssc-mir-15a, ssc-mir-16-2
